Kinase: IKBKE (inhibitor of nuclear factor kappa B kinase subunit epsilon)
Species: Homo sapiens
Database: KEA3, PTMsigDB library
Content: substrates from PTMsigDB

Substrates (16):
AKT1, CDK2AP1, DDX3X, ESR1, FOXO3, GSK3A, IRF1, IRF3, IRF7, NFATC1, NFKBIA, PELI1, RELA, RIGI, XIAP, YAP1
